Organism: Mus musculus
Source: miEAA, miRTarBase mature

microRNAs (6):
- mmu-miR-221-3p
- mmu-miR-26a-5p
- mmu-miR-340-5p
- mmu-miR-342-3p
- mmu-miR-350-3p
- mmu-miR-377-3p

microRNA set: Arnt
